Organism: Mus musculus
Source: Enrichr library miRTarBase 2017
Set type: experimentally supported targets of a microRNA
Resource: http://mirtarbase.mbc.nctu.edu.tw/

Genes (37):
- Man2a2 (mannosidase 2, alpha 2)
- Hs3st3b1 (heparan sulfate (glucosamine) 3-O-sulfotransferase 3B1)
- Npr3 (natriuretic peptide receptor 3)
- Nab1 (Ngfi-A binding protein 1)
- Frk (fyn-related kinase)
- Nrxn1 (neurexin I)
- Rnf6 (ring finger protein (C3H2C3 type) 6)
- Fam227a (family with sequence similarity 227, member A)
- Mapkbp1 (mitogen-activated protein kinase binding protein 1)
- Tmem151b (transmembrane protein 151B)
- Prkab2 (protein kinase, AMP-activated, beta 2 non-catalytic subunit)
- Uncx (UNC homeobox)
- Ly6g6c (lymphocyte antigen 6 family member G6C)
- Gcnt4 (glucosaminyl (N-acetyl) transferase 4, core 2 (beta-1,6-N-acetylglucosaminyltransferase))
- Zscan29 (zinc finger SCAN domains 29)
- Mlec (malectin)
- Creg2 (cellular repressor of E1A-stimulated genes 2)
- Barhl2 (BarH like homeobox 2)
- Ppp4r2 (protein phosphatase 4, regulatory subunit 2)
- Tmem47 (transmembrane protein 47)
- Haus2 (HAUS augmin-like complex, subunit 2)
- Txndc9 (thioredoxin domain containing 9)
- Gpr35 (G protein-coupled receptor 35)
- Zfp92 (zinc finger protein 92)
- Pakap (paralemmin A kinase anchor protein)
- Gria3 (glutamate receptor, ionotropic, AMPA3 (alpha 3))
- Pgm5 (phosphoglucomutase 5)
- Atxn1 (ataxin 1)
- Slc24a2 (solute carrier family 24 (sodium/potassium/calcium exchanger), member 2)
- Cdk13 (cyclin dependent kinase 13)
- Ssr1 (signal sequence receptor, alpha)
- Slc25a21 (solute carrier family 25 (mitochondrial oxodicarboxylate carrier), member 21)
- Gla (galactosidase, alpha)
- Mctp2 (multiple C2 domains, transmembrane 2)
- Gpr146 (G protein-coupled receptor 146)
- Ackr4 (atypical chemokine receptor 4)
- Nus1 (NUS1 dehydrodolichyl diphosphate synthase subunit)

Gene list: mmu-miR-592-5p
